# Combined immunodeficiency-megaloblastic anemia due to methylenetetrahydrofolate dehydrogenase 1 deficiency

Organism: Homo sapiens
Source: Orphanet rare diseases and associated genes

Associated genes (1):
- MTHFD1 (methylenetetrahydrofolate dehydrogenase, cyclohydrolase and formyltetrahydrofolate synthetase 1): disease-causing germline mutation(s), PMID:21813566

Identifier: ORPHA:658813
Parent terms: is a Disorder of folate metabolism and transport; is a Constitutional megaloblastic anemia due to folate metabolism disorder
